Organism: Mus musculus
Source: DoRothEA, low-confidence levels D and E
Confidence scale: A (highest, curated) to E (lowest, predicted from motifs or co-expression)

Confidence E, positive mode of regulation (1388):
Dhx36, Chd1, Asb14, Nipbl, Bcar3, Hycc2, Alms1, Dcps, Ccdc30, Gprc5a, Scrn3, Usp36, Or8k20, Smad4, Marchf5, Mepe, Prrc2c, Chst12, Senp6, Dennd4c, Ubr3, Abr, Zfp609, Tbck, Il23r,
Angpt1, Atg2b, Hyal4, Cnot7, Or7a36, Htr2b, Mrgprx2, Ogfod2, Chrm3, Vangl1, Ppp6r3, Zfp451, Ncoa2, Scrg1, Riok3, Edil3, Vti1a, Mrgprb4, Pde8a, Ndufv1, Ifna13, Rab21, 1110004F10Rik, Mrgpra9, Rnf19a,
Zbtb17, Dio1, Foxred1, Mef2a, Agbl1, Hmgxb4, Ifna11, Mbnl1, Trp53bp1, Tra2a, Usp49, Tardbp, Ifna7, Ppp1r8, Ireb2, Rnf220, Iqcb1, Tmf1, Col6a6, Marchf3, Adar, Arid1b, Snx13, Dse, Ifna9,
Or8h9, Usp15, Or7a42, Rc3h2, Ilf3, Zfp655, Slc10a7, Alg1, Slc2a10, Patl1, Dele1, Spart, Myrip, Ppp4r3a, Fbxo11, Naa16, Aqr, Arid4b, Filip1, Itch, Foxp2, Arhgef18, Phf3, Otud4, Sec23ip,
Npepps, Ercc4, Phf14, Lrriq1, Nr1i3, Rmi2, Gpcpd1, Zdhhc2, Or6a2, Acot7, Fam133b, Eif4enif1, Naa25, Brwd3, Slco1a1, Lrp6, Kat6a, Hipk3, Fbxw11, Ranbp2, Shprh, Slpi, Zfp445, Bod1l, Pum2,
Pcdhga8, Lama4, Abhd16a, Ap4s1, Macrod2, Siah1b, Spef2, Btaf1, Sfpq, Zfp457, Plekha3, Plcb1, Tex44, Eno2, Clip3, Nsd2, Atpaf1, Mier1, Gigyf2, Xpot, Vps54, Ptk2, Ifna16, Traf6, Smarcc1,
Gpatch1, Phc3, Jade2, Ccnt1, Pphln1, Yipf6, Map9, Prkg2, Mrgpra2a, Tmbim4, Rbsn, Ro60, Far1, Sox5, Smurf1, Kdm5c, Lamtor2, Depp1, Chordc1, Med30, Lratd2, Ltn1, Taar1, Tfap4, Glis3,
Ifna2, Polk, Afg2a, Srpk2, Kdm3a, Rcor1, Mroh2a, Alg9, Phf21a, Mrgpra1, Mib1, Arhgef26, Abi3bp, Pcmtd1, Casc3, Septin7, Or8k16, Mtr, Adarb2, Spopl, Erbin, Arhgap25, Pikfyve, Mysm1, Smndc1,
Mcm3ap, Mapk1ip1, Krtap3-1, Ttc3, Sipa1l1, Usp24, Pigt, Rufy3, Golga1, Trappc6b, Map3k19, Vrk2, Setd5, Cep120, Atxn2, Gna13, Agbl4, Atp6v0a2, Pds5b, Fam177a, Ythdc1, Cep290, Slc6a2, Arhgap29, Ifnab,
Fry, Arhgap12, Cds2, Msl1, 1700102P08Rik, Sugct, Maskbp3, Specc1, Steap2, Rabl6, Ptbp2, Rrn3, C9, Mrgprb3, Wdr35, Crim1, Slc30a4, Scaf4, Hnrnpl, Pak2, Dmxl1, Vps13d, Ankmy1, Cep128, Numb,
Rnf125, Slc15a4, Prdm13, Ifi213, Kdm4c, Sbf2, Tmem167b, Rsrc2, Cyp2a22, Fam177a2, Prpf3, Mrgprb1, Med6, Cdyl, Hmgcr, Rab5a, Clk3, Tlk2, Phf10, Nup155, Abcb11, Med14, Hsd17b12, Gatad2b, Slc14a2,
Tmem35b, Raver2, Sik3, Cfap97, Ccdc91, Llph, Map3k2, Ccdc174, Capn7, Alpk1, 4930447C04Rik, Syn3, Ifna1, Ccer2, Usp6nl, Abcb1a, Rapgef6, Tbc1d15, Krtap10-4, Ogdh, Rps6kb1, Smg1, Dtx3, Bud23, Ankle2,
Bcl2l13, Rbpms, Decr2, Fam13a, Map4, Rbm33, Meiob, Ghdc, Cul4a, Or4a75, Sdha, Mapk1ip1l, Tbc1d32, Ccdc178, Ufl1, Qtman, Zzz3, B3galt4, Lsm14a, Dctn4, Or5m9b, Insl5, Slc25a11, Acbd3, Usp14,
Glud1, Nudt21, Gpatch8, Rsbn1, Ldha, Xrn1, Armcx4, Mrgpra2b, Mapk8, Opn3, Sltm, Paxbp1, Helz, Gnptab, Ndufaf4, Rmdn3, Znrf3, Yipf7, Or4a74, Atr, Or4a77, Acvr2a, Ppp3cc, Cep152, Pias2,
Brd4, Ckap5, Itga1, Ncf4, Ift38, Zc3h14, Nck1, Trip12, Thoc2, Fmo1, Gkap1, Ankrd13c, Stk4, Chrm5, Mmp21, Satb1, Stam, Dek, Pms1, Mtf2, Ist1, Smurf2, Bard1, Eya2, Gon4l,
Pum1, Wdr75, Phip, Rbm25, Pafah1b3, Cib4, Nap1l2, Setd6, Fus, Vim, Gpatch2, Nup160, Srsf4, Or10h1, Emsy, Lrig1, Atf2, Zfp91, Pptc7, Mideas, Vamp4, Ehmt2, Kif13a, Ark2n, Katna1,
Nup205, Serpinc1, Frmpd2, Yipf4, Rbm27, Hbp1, Fhad1, Ptprs, Zfp957, Gngt1, Pnisr, Nxpe4, Eef2k, Zc3h15, Ppm1h, Wdfy1, Zc3h7a, Ryk, Esrrg, Nf1, Cnppd1, Tmco4, Rad54l2, Fuca1, Atm,
Fbxw7, Scaf11, Zranb2, Dop1a, Xpo7, Clca1, Or5m9, Gtf2i, Nos1ap, Pcm1, Plekha1, Trim44, Ahi1, Tyw1, Egfr, Trio, Crhr1, Nubp2, Frs2, Negr1, Zfp280c, Nup153, Sorcs1, Aggf1, Bcas3,
Rel, Qrich1, Mlx, Mrpl32, Ppil4, Anapc5, Gypc, Wdr70, Gpr19, Nup58, Mrpl20, U2surp, Wtap, Alg5, Pkp4, Sestd1, Cirsr, Xlr5a, Ubqlnl, Med11, Entpd4b, Poln, Lin54, Mrgprx1, Cpsf6,
Zfp322a, Kdm6a, Clcn6, Ano6, Hectd1, Fnbp4, Wdr33, Cdc42se2, Crbn, Phf8, Ddhd2, Uvrag, U2af1, Map4k5, Mipol1, Ttc21b, Kcnip4, Gcnt2, Cfap69, Xlr5c, Trappc8, Or4a69, Fam81b, Map2, Ccl3,
Slc49a4, Igflr1, Taf4, Eml4, Bloc1s1, Dusp21, Map7d1, Ccar1, Rbm12b2, Tlk1, Kremen1, Usp46, Slco1a4, Umodl1, Clec1a, Fmo5, Zcchc14, B4galt3, Atp7a, Wdr36, Slc9c1, Polr3e, Nup43, Dcaf5, Cyld,
Clcn4, Maff, Trib2, Mrgpra6, Pou2f1, Celf1, Zbtb37, Or5m3b, Ccnb3, Or8k18, Trim16, Sec63, Comt, Eea1, Stx17, Zfp407, Zfp397, Zyg11b, Fmr1, Bclaf1, Fchsd1, Prkaa1, Or4a81, Appbp2, Or8h8,
Arhgap17, Cc2d2a, Patj, Orc2, Wdr90, Cenpi, Plgrkt, Ccp110, Anapc1, Nrxn1, Setdb1, Ubp1, Rc3h1, Mrrf, Chmp2b, Snx27, Slc25a51, Rora, Atp13a2, Slc44a5, Gpatch2l, Cog3, Nucb2, Adam17, Nmd3,
Avl9, Tsga10, Spink7, Klhl5, Nsd3, Higd2a, Bdp1, Epb41l2, Pcdh17, Krtap1-4, Mbd1, Sec31a, Mns1, Hnrnpdl, Dennd4a, C9orf72, Afdn, Adat2, Sart3, Kpna1, Wasl, Hnrnpa3, Rnf169, Sos1, Met,
Ngdn, Zfp595, Smchd1, Ifna5, Fkbp15, Gmps, Kdm7a, Tst, Cachd1, 1810030O07Rik, Abcb1b, Xlr5b, Usp48, Klhl3, Oxsr1, Chst9, Efhd1, Rint1, Cntrl, Mylk4, Map4k3, Ggnbp2, Trpm7, Sh3yl1, Pik3c3,
Ccdc186, Foxp4, Snrpa1, Stag1, Ube2e3, Ambra1, Or51a7, Slc72a1, Hexb, Arhgap24, Pla2g4e, Supt20, Kmt2a, Usp42, Psmd10, Ash1l, Tmem62, Dach2, Setx, 3110001I22Rik, Slc30a9, Ankhd1, Abi1, Jmjd1c, Dtd2,
Atad2b, Otud3, Atrx, Adrb2, Heatr5a, Slco1a5, Spdye4a, Dbr1, Ythdc2, Gpr161, Trappc1, Trim33, Ncor1, Mast3, Rasa1, Gpr149, Osbpl3, Rph3al, Mkrn2, Mrps15, Gpr82, Lef1, Hps1, Arrdc2, Atp11c,
Trpv4, Luc7l, Ifna14, Hivep1, Kdm5a, Tpp2, Lsm5, Ido2, Or10h5, Rasa2, Dcun1d4, Pbld2, Pierce2, Sgcg, Ddx18, Arhgef10, Fn1, Usp12, Stk24, Dock9, Krtap5-2, Arhgef7, Lmbr1, Orc4, Tbl1xr1,
Rufy2, R3hcc1l, Sun3, Kank1, Cdh19, Ipo5, Ddhd1, Prkd3, Slc24a2, Zfp639, Cacul1, Hdac6, Slc25a19, Txlng, Scaper, Prpf40a, Lcp1, Galp, Ryr1, Slc16a3, Ahctf1, Marf1, Unc5c, Atad1, Bclaf3,
Lama1, Pank3, Adss, Zfp160, Tmx3, Rnf149, Zfp11, Hba-a2, Taok1, Miga1, Spred2, Tex56, Zdhhc17, Nrg4, Fubp3, Ddx46, Trim32, Tas2r138, Krtap9-3, Pgls, Wdr72, Taf1d, Chm, Rab18, Cdk12,
Rab3gap1, Larp1b, Atxn7, Atad5, Cep250, Rfx7, Serpini2, Cep192, Adnp2, Plxdc2, Bltp1, Fam76b, Setd2, Dgkh, Hmg20a, Zg16, Rac1, Rhno1, Mylk3, Ubxn4, Srsf11, Nr2c2, Tor1aip1, Snhg4, Acyp1,
Gbp2b, Cdh12, Zfp711, Pbld1, Chd2, Hnrnpu, Krtap10-10, Elapor2, Dgka, Parp2, Esco1, Pik3c2a, Rbm17, Cog1, Wnt16, Il2rg, Arhgap21, Smc5, Taf1, Fbxw2, Krtap1-3, Ptbp3, Phlpp1, Ufc1, Maml1,
Ino80d, Or13c3, Fubp1, Pcnx1, Fam53c, Zc3h11a, Cux1, Sptan1, Taf1b, Smg6, Rlim, Clic5, Phf20l1, Nufip2, Bptf, Abi2, Or10h1b, Eid2, Usp47, Heatr5b, Rab3gap2, Zfp207, B3gat2, Rbfox1, Tnfrsf1a,
Arl5c, Amph, Pigu, Cnot4, Gbp2, Lrch3, Herc2, Scaf8, Trappc5, Krtcap3, Slc47a1, Osbp, Nutm2, Hinfp, Zbtb11, Gldn, Rrm2b, Abl2, Or8k17, Krtap13-1, Tasor2, Atp1a2, Pde1a, Klhdc1, Ptar1,
Slc11a2, Syt1, Atg4a-ps, Cpa2, Foxk1, Itsn2, Ddx47, Retreg2, Brinp1, Ppig, Adamts13, Zswim6, Cul3, Sfmbt1, Ankrd17, Atl3, Ifna12, Psma3, Omd, Ddx42, Edem1, Cnot6l, Mrln, Srsf10, Siah1a,
Tbc1d23, Hspbap1, Ivns1abp, Snx1, Tanc1, Slc4a7, Klrg1, Elk4, Ankrd10, Rictor, Nfx1, Bloc1s6, Il17a, Ccdc9, Tnpo1, Fam149b, Rsf1, Mb, Psmd11, Mon2, Pdk1, Braf, Pan3, Hsh2d, Zfp654,
Sp1, Or7a40, Flnb, Snrnp200, Ndufaf7, Spag8, Mettl16, Ccl20, Fgfr1op2, Purb, Or4s2b, Sostdc1, Mbip, Bnc2, Lemd3, Lrrfip1, Rmp64, Nfat5, Ackr2, Slc16a7, Btbd9, Nacc1, Focad, Tiam2, Tiparp,
Fam199x, Cspp1, Smad2, Cdk17, Cela3a, Sh3d19, Nfkbil1, Mia2, Kcnu1, Kmt2e, Tgfbi, Fnip1, Cela3b, Ncoa1, Pakap, Srrm1, Cd47, Kank2, Tab3, Siglecg, Eif3c, Scaf1, Rnf168, Mob1a, Zfp239,
Adtrp, Pkn2, Elp2, Wdfy3, Esco2, Ints6l, Zfp65, Kif2a, Opn5, Entpd4, Cdc27, Fbxo42, Gdap1l1, Or9a2, Mkln1, Tcf7l2, Mllt10, Arhgap28, Mrpl57, Pipox, Zfp638, Ddx19b, Suds3, Qki, Dchs2,
Slc19a2, Pgcka1, Or51d1, Rgs1, Ugt8a, Larp4b, Zdhhc23, Dmc1, Gpr171, Zfp329, Zfp507, Ndufb8, Itsn1, Npat, Cpne2, Or8h10, Bltp3a, Foxo3, Kdm1a, Olfr13, Zbtb43, Rnf111, Rabep1, Strap, Dicer1,
Sqstm1, Ptpru, Psme3ip1, Zfp592, Inpp4a, Smad5, Mapkapk5, Kansl1, Fbxo38, Nktr, Lsm4, Zfp667, Or4a71, Epb41, Wapl, Pom121, Cdh10, Ubr1, Clasp1, Or8k21, Ppfia3, Stx8, Fem1c, Dipk1a, Or8h7,
Mrgprb8, Rnf38, Rimklb, Agfg1, Bnip2, Cnot2, Ccdc117, Alkbh7, Bmp4, Vnn1, Slco1a6, Ubap2l, H2ac1, Tmem181a, Med13l, Gpld1, Ucma, Hivep2, Smarcad1, Lrp10, Tdrd1, Epsti1, Tent4a, Hspa13, Or4a79,
Chd7, Amer2, Grm1, Tasp1, R3hdm2, Ago2, Oprm1, Rrh, Or5m3, Mospd1, Ndrg1, Nom1, Dusp12, Gtpbp1, Slc36a4, Tek, Tfdp2, Msrb1, Ubr5, Sec24b, Crebl2, Ppfia1, Snip1, Pttg1ip, Hectd4,
Vps13c, Cdc50a, Sertad2, Pomc, Asxl1, Slc39a10, Ddx19a, Naf1, Rtraf, Zfp358, Sh3rf1, Fcsk, Hecw1, Rln1, Wdr26, Il5ra, Agbl3, Zfp953, Yap1, Il21, Myo19, Pcbd1, Trp53bp2, Usp8, Usp45,
Pros1, Mrgprb2, Pip5k1a, Mtap, Zcchc8, Ubr2, Adam15, Ackr4, Dazl, Rrp12, Synj1, Wipi2, Tenm2, Ifna6, Rbm12b1, Ube4a, Stk32c, Rprd1a, Tnks2, Cep70, Cand1, Seh1l, Rgs4, Rims1, Cyp2a12,
Pbx3, Atp11b, Syk, Pdzrn3, Kcnab1, Rad21, Cops7a, Sos2, Pawr, Rcn3, Tmem263, Ankib1, Ttc17, Rnmt, Map3k7, P2ry12, Ric1, Med13, Rlf, Tcf20, Atp9b, Trip4, Zfp292, Tmem161b, Bmf,
Kcnh8, Ago3, Iqcg, Ptprh, Aak1, Flt4, Pde12, Ccser1, Spink1, Tmem163, Slamf6, Psd4, Mxi1, Immt, Fbxo17, Adamts6, Ppp2r5e, Rapgef5, Gripap1, Cacna1e, Ncbp1, Mta3, Safb, Hipk1, 4921536K21Rik,
Nup107, Pi4kb, Slc16a5, Fbxo48, Hnrnph3, Ltap1, Akap13, Tbk1, Brwd1, Ydjc, Haus2, Skida1, Pcdhga2, Prpf4b, Rev1, Ccdc50, Rbak, Scamp1, Nln, Ifi214, Zup1, Myt1l, Spsb3, Or7a38, Socs4,
Dnajb14, Rcor3, G3bp1, Or4a68, Pard3, Zmym2, Marchf7, Naa35, Babam2, Txndc12, Rbpj, Ccnk, Tyrp1, Pafah1b1, Or4a70, Mtrex, Zfp326, Scyl2, Baz2a, Uimc1, Usp7, Sbno1, Or4s2, Ctdspl2, Psmc6,
Aff4, Ifi208, Mrgpra4, Ddx39b, Ank3, Tut4, Dis3, Atg4a, Mbd5, Lats1, Trp73, Cfap52, Clint1, Hnrnph1, Sp3, Mmp24, Zfp738, Ap1g1, Arid2, Strn3, Exoc4, Frmd3, Itk, Hnrnpr, Ccnl1,
Mapk9, Reck, Uhrf2, Sfi1, Pou6f2, Fam135b, Tmem131, Tead1, Ccnh, Zfp148, Btn1a1, Ifna4, Zcchc2, Galnt11, Phc2, Sec31b, Nup98, Ppt1, Fhip2a, Spag9, Fkbp5, Wac, Fam91a1, Mc3r, Arfgef1,
Gcc2, Acap2, Armc8, Gpr107, Rabgap1, Mtmr14, Tnks, Usp37, AW554918, Otud5, Cep350, Snap23, Ccdc112, Hba-a1, Casd1, Papolg, Rhov, Zfp791, Cept1, Gapvd1, Zmym5, Pip5kl1, Fbxo28, Pigw, Myo15a,
Or5b99, Tnfsf8, Arih2, Nfix, Wrn, Marchf10, Zkscan17, Dcp1a, G2e3, Med23, Brpf3, Cd69, Cald1, Psd3, Ppp2r2a, Mrgprb5, Hnrnpd, Kpna6, Tcerg1, Ids, Elmo1, Slc25a36, Picalm, Tle5, Rit2,
Dynlrb1, Wdtc1, Cep57, Zng1, Ankrd49, Eqtn, Mical3, Gc, Adh1, Inmt, Ifna15, Kif27, Senp5, Slk, Rbms3, Marchf6, Ssx2ip, Dcaf1, Phex, Tipin, Rif1, Ttc36, Hcfc2, Vps36, Slc28a2b,
Zfp14, Pcid2, Akt2, Ube3a, Slc35f1, Smpd4, Spdye4b, Acot4, Slc7a2, Acadm, Tnxb, Sf1, Fam89b, Ubqln1, Or4a72, Hdac9, Arih1, Ccnt2, Ralgapa1, Mrgpra3, Ap1ar, Mosmo, Tubgcp3, Csnk1a1, Gphn,
Slc28a2, Kmt2c, Esyt2, Dhx15, Ice1, Dmrta2, Gan, Elf1, Psmd6, Lpar3, Slu7, Cep95, Ankrd28

Transcription factor: Foxj3 (forkhead box J3)
